Organism: Homo sapiens
Source: GenCC gene-disease validity submissions

Genes (1):
- PRPH2 (peripherin 2): moderate (autosomal dominant, Ambry Genetics); strong (autosomal dominant, Labcorp Genetics (formerly Invitae)) PMID:8644804 PMID:9279751

Disease: choroidal dystrophy, central areolar 2
Identifier: MONDO:0013137
